amino acid transmembrane transporter activity (GO:0015171)
Caenorhabditis elegans, WormEnrichr library GO Molecular Function 2018

Set type: genes annotated to a Gene Ontology molecular function

Genes (28):
- Y59H11AR.4 (Amino acid transporter transmembrane domain-containing protein)
- F21D12.3 (Amino acid transporter transmembrane domain-containing protein)
- aat-6 (Amino acid transporter protein 6)
- Y4C6B.2 (Amino acid transporter transmembrane domain-containing protein)
- aat-7 (Amino Acid Transporter)
- aat-3 (Large neutral amino acids transporter small subunit 1)
- slc-36.1 (Amino acid transporter transmembrane domain-containing protein)
- snf-1 (Sodium: Neurotransmitter symporter Family)
- F13H10.3 (Amino acid transporter transmembrane domain-containing protein;Sodium-coupled neutral amino acid transporter 9 homolog)
- atgp-1 (Aamy domain-containing protein;alpha-glucosidase)
- slc-36.3 (Amino acid transporter transmembrane domain-containing protein)
- aat-8 (Amino acid transporter)
- slc-36.2 (Amino acid transporter transmembrane domain-containing protein)
- Y51F10.4 (Aa_trans domain-containing protein;Amino acid transporter transmembrane domain-containing protein)
- Y32F6A.4 (Amino acid transporter transmembrane domain-containing protein)
- aat-9 (Amino acid transporter)
- slc-36.5 (Amino acid transporter transmembrane domain-containing protein)
- slc-36.4 (Amino acid transporter transmembrane domain-containing protein)
- aat-1 (Large neutral amino acids transporter small subunit 1)
- Y18D10A.23 (Amino acid transporter transmembrane domain-containing protein)
- aat-5 (Amino Acid Transporter)
- laat-1 (Lysosomal amino acid transporter 1)
- R02F2.8 (Amino acid transporter transmembrane domain-containing protein)
- unc-47 (Vesicular GABA transporter)
- skat-1 (putative amino acid transporter skat-1)
- atgp-2 (Glycosyl hydrolase family 13 catalytic domain-containing protein)
- aat-4 (Amino acid transporter)
- aat-2 (Amino Acid Transporter)
